Organism: Homo sapiens
Source: ChEA3 tissue library, adipose
Content: genes co-expressed with the factor in samples of this tissue

Co-expressed genes (300):
SLC35E3, ZKSCAN3, LRRC57, ATXN3, RNFT2, AL023806.1, FRK, KPNA5, MIPOL1, RP5-1000K24.2, ATP9B, FSIP2, SLC27A5, PGM5P2, OR7D2, IYD, RPAP2, MCF2L2, OLA1P3, ZNF774, RASEF, FAM227A, ZNF713, CA5A, SULT1B1,
ACBD7, ANKRD36BP2, ASTN2, NOS1, ZNF519, CFAP74, ZNF556, NEDD4, ZNF554, HELB, TMEM45A, ADAMTSL3, CCDC125, GPR82, FAM228B, KCNA7, ADGRF1, CFAP54, CYSLTR1, C4orf36, UNC80, TNFRSF9, FTO, TBC1D8B, KIAA1328,
UTS2B, C2CD3, BLOC1S6, PCDH11X, C12orf76, DCDC1, MAB21L3, PTGES3L, LRTOMT, CYB5R5, NIBAN3, OPHN1, LRRK1, HYKK, TMEM212, ABHD12B, HAMP, KIF6, SGSM1, PACRGL, TMEM182, POU2AF1, PEX26, MAS1, FAM241A,
ZNF620, ORC4, CFAP92, MYT1L, TBC1D32, TCF23, C2orf81, RP11-153M7.3, ZNF793, PCDH11Y, MORC4, HRG, LIN28A, SPIRE2, RP11-169L17.3, GSG1, NCMAP, CFAP97D1, LINC02898, SLC28A2, L2HGDH, SLC13A5, SFT2D2, WDPCP, SH2D3A,
P2RX5-TAX1BP3, SLC26A8, SLC6A20, STK33, HHLA1, MTCO1P1, AC110926.4, ZNF716, PCDHA9, RHBG, SULT2A1, NPAP1, CRX, CTD-2311M21.2, RP11-231P20.2, OR7E94P, RP11-526A4.1, HYPK, TSPAN10, CATSPERG, SFTPB, PCSK5, MROH7, CCDC150, ATP10B,
CYP3A5, CHRNB4, NBPF9, MAST1, ZNF670-ZNF695, DPY19L2P2, AL356289.1, STRC, IDO2, SPC25, ADAM3A, MDS2, CEACAM22P, PDE4C, RP11-624J6.2, PDE6A, AP005901.1, GABRP, RP11-58E21.1, SCGB3A2, CFAP251, HHLA2, AGBL1, MOBP, ZNF660,
DAND5, CCDC122, HTN3, TMEM116, OPRD1, FAM47E, DENND2C, HMGB1P39, NOPCHAP1, GYG2P1, HAP1, CTB-134H23.3, INTU, PARP15, SLC19A4P, STMND1, ZC3H11D, C4BPB, SLCO1A2, ADGRD2, AC016712.1, RPS6P20, CYP2B6, WFDC1, RP11-566K19.12,
RP11-10O17.1, RIMS2, BCAS4, ZFP42, RP11-455G16.1, TERB1, REXO1L1P, OR4A14P, GNG4, TEX9, CASP14, ELOCP33, CALB1, MTRFR, CYP4F8, KIAA2012, SLC44A3-AS1, GABPB2, ZNF585B, PLEKHD1, BCL2L14, KYNU, IGHVII-30-43, PTCHD1, SPINK9,
ALOX12P2, ODF2L, FAR2P1, GABRB2, GOSR1, FBXL18, TMEM52B, CDC20B, ST8SIA5, BCL2L15, MRPS17P1, KCNJ6, RP11-153I24.5, UPB1, ARHGEF9, GADL1, EYA3, RPS6KA5, FIRRM, CNKSR3, NADSYN1, PATE4, HERC2P8, PRR19, AL354828.1,
SLC2A11, HERC2P5, ASB3, MTCO1P25, C13orf42, PPP5D1P, CLNK, CCDC30, IZUMO2, FUT2, HTN1, XKR9, VPS13B, RP11-240B13.2, GABRB3, ZC3H12D, LDHBP1, RP1L1, AP1S3, GFI1B, FUT3, SLC5A5, MYLK3, SLC60A2, CACNG8,
TLCD3B, C5AR2, RSPH10B2, CTD-2521M24.4, MAP3K15, FAM221B, AC111200.2, AGBL4, ANKLE1, SHISA9, REL, CTC-539A10.7, LYPD5, MORN3, SLC9A4, ALG11, SVOP, LPAL2, ZNF470, PCDHB11, WTIP, ZNF365, ZNF490, ZNF347, RP11-382D8.5,
ACKR2, CYP8B1, NOS2P3, SRRM1P3, AK9, AC012513.4, EYS, SPEF2, KIR3DX1, HTR1D, RPL39L, ZNF674, SV2C, USP8, CYB5R4, MTND5P19, CDH8, POU5F1, NR1I3, VSIG1, RP4-701O16.5, GRM6, ABCC9, COX6B2, AC008072.1

Transcription factor: ZNF665 (zinc finger protein 665)
